Preosteoblast, Bone
Mus musculus, CellMarker 2.0

Cell Ontology: CL:0007010
Papers: Lkb1 deletion in periosteal mesenchymal progenitors induces osteogenic tumors through mTORC1 activation. The Journal of clinical investigation 2019 (PMID 30830877)
Tissue: Bone
Condition: normal

Marker genes (2):
- Col1a1 (collagen, type I, alpha 1): experiment (PMID 30830877)
- Atrnl1 (attractin like 1): reported as Alp; experiment (PMID 30830877)
